ganglion
Drosophila melanogaster, Alliance of Genome Resources curated wild-type expression

Any of a number of aggregations of neurons, glial cells and their processes, and surrounded by a glial cell and connective tissue sheath (plural: ganglia).

Identifier: FBbt:00005137
Parent terms: is a multi-tissue structure; part of nervous system
Child terms with annotated genes: larval ventral nerve cord (1655); paraesophageal ganglion (9); supraesophageal ganglion (2209); gnathal ganglion (226); adult ventral nerve cord (132); ganglion cell (1); proventricular ganglion (8); frontal ganglion (12); hypocerebral ganglion (20); adult cerebrum (468); dorsal organ ganglion (4); terminal organ ganglion (5); ventral organ ganglion (3)
Further genes annotated only to more specific terms: 2502

Genes expressed here (1):
- Prip (prip): (embryonic stage 17, RNA in situ) PMID:15800049
